Organism: Mus musculus
Source: RegNetwork

Targets (3):
Cul3, Nasp, Prkce

Regulator: Hist1h1d (H1.3 linker histone, cluster member)
